Lichen Planus
Homo sapiens, Enrichr library DisGeNET

Set type: genes associated with a disease
Resource: https://www.disgenet.org

Genes (37):
ABCC1 ABCC11 ABCC8 BCL2 C5AR1 CARD18 CASP1 CXCL9 CXCR3 DUOX1 ERVW-1 HLA-A HLA-DRB1 HOPX IDO1 IFNA1 IFNA13 IFNG IL31 IL6 LAMP1 LCN2 MARCKSL1 MIR155 MIR155HG
MIR31 MMP2 MMP3 MMP9 PTGS2 S100A8 S100A9 TGM2 TNF TP53 VCAM1 WLS
